Organism: Homo sapiens
Source: ChEA3 tissue library, endocrine glands
Content: genes co-expressed with the factor in samples of this tissue

Co-expressed genes (300):
BTG2, CH507-42P11.8, NR4A1, ZFP36, ATF3, JUNB, DUSP6, JUND, NR4A3, TCIM, PHF10, ZNF10, PER1, BTBD19, SLCO1C1, GOLGA6L5P, GPCPD1, RASD1, DUSP1, RP11-446H18.1, KLF6, EGR3, SERPINA12, RP11-206L10.2, STX16-NPEPL1,
CSRNP1, OBSL1, NPIPB3, PHC1, RHOU, PNISR, DUSP5, WEE1, CREBZF, OSM, TIA1, HGSNAT, EGR2, KLF5, KCNK5, ERRFI1, RHOB, TOB1, SOCS3, CBLN1, FOS, EGR1, DDX5, AKAP17A, LUC7L,
FOXO4, NPIPB8, MIDN, STX16, ALS2CL, BHLHE40, SRSF6, FOSB, CD200, RP11-437B10.1, ZFAND5, PABPC1L, LENG8, FOXQ1, MYO15B, HOXA5, ARGLU1, RP11-49C9.2, IER2, TAMALIN, AC255361.1, LUC7L3, GBP1, HNRNPH1, WSB1,
TPPP3, SAT1, DLL4, SLC25A27, KCNT1, ANXA1, GOLGA6L4, MSMP, PLK3, DPH1, EPOR, PBX2, SLC25A38, AHSA2P, DUSP2, KLF2, GNRHR, RP11-114H24.2, TUBE1, POGZ, TRIB1, GABBR1, ZNF431, FGFRL1, ZMAT1,
CACNB1, DDX3Y, NAA40, VWA1, TMEM243, CIMAP1C, CYTH1, TCERG1L, GGTLC5P, PRDM1, FNBP4, ZNF83, GLCCI1, RP11-56M3.1, NLRP1, MSL1, DLL1, TSC22D3, HSPA1A, SRSF4, HLA-DQA2, CCL8, SRSF5, CLK1, UBL3,
CALCRL, FHIP1B, GPRASP1, CD34, RSRP1, NFKBIZ, ECHDC2, DUOXA1, TUBGCP6, SLC26A1, PILRB, GALNT13, CHKA, EMP1, SLC35H1, OLR1, RBM6, MPZL2, ZNF160, NPIPB5, ABAT, ZFP36L1, JUN, IVNS1ABP, TRAF4,
MCL1, EXOC3L2, GBA2, LRP5L, SRRM2, TTLL3, TDRP, SEC63, PAN2, SPRY1, PLA2G6, PPEF1, MYO1G, SETD5, APOLD1, GGT3P, RAPGEF3, MBD6, OLFML1, CNNM4, LTBP4, ZSCAN18, CEACAM6, GPRC5A, ZNF662,
PJVK, DMTF1, AHDC1, RAB27A, HNRNPH3, KSR1, BMP7, MNMIP1, MXRA7, SPRY4, BTBD3, CDH5, TRPC2, ARHGEF15, SCX, RBM5, GOLGA8B, CCNL2, OGT, OLFML2A, CPEB4, IQCN, RPL12P4, BDH2, MYLIP,
PNN, NRBP2, HEY2, RNF128, PLEKHO2, MTERF4, NSUN5P1, FAM157A, BRI3BPP1, BCHE, FAM180B, DDX17, KCNK10, LRCH4, HNRNPA3, ST3GAL5, SF1, DUSP4, NPIPB4, PNKP, PCMTD2, PRKACA, HMGCR, USP4, PNRC1,
FRG1BP, PHF1, GOLGA8A, GOLGA6L9, GGA1, PLXNA2, ECM2, RGPD6, LMO3, NXF1, ENDOU, GALNT12, KLF4, SAFB2, TMEM50B, ZNF836, SAP25, C1QTNF3, VAMP1, MTERF2, BRD7, ZNF117, RGL3, TBX3, CACNA2D1,
SLC22A31, GOLGA8N, SIDT2, ADAMTSL4, KRTAP5-10, FBN3, UPF3A, RP11-949J7.8, NKX2-1, SPOP, OR51E1, HP, NDEL1, CASP9, ALG13, TDRD10, GRIPAP1, TRIM36, LGR6, ENPP7P11, TEK, RASGRF1, USP18, MBL2, SIK1,
UBA7, ABCD4, NR5A1, NAB2, CPE, DEFB124, ZNF418, CHN2, TSPAN18, NCR1, WDR6, ITIH1, RP11-1012A1.4, WASH5P, PODXL, CPSF7, HES1, HADHAP1, PRR29, CPT1B, VEGFA, SSX3, DOCK6, NNAT, LRRC32

Transcription factor: NR4A2 (nuclear receptor subfamily 4 group A member 2)
